Organism: Schizosaccharomyces pombe
Source: PomBase single-locus phenotype annotations

Genes whose perturbation gives this phenotype (1):
- hem13 (coproporphyrinogen III oxidase): hem13-1 (amino_acid_mutation, Overexpression, cell growth assay) PMID:28377506

Phenotype: increased cellular reactive oxygen species level during cellular response to hydroxyurea
A cell phenotype observed in the vegetative growth phase of the life cycle in which the amount of reactive oxygen species (ROS) measured in a cell is higher than normal during a cellular response to hydroxyurea.
Identifier: FYPO:0007186
Synonyms: increased cellular reactive oxygen species level during cellular response to HU; increased cellular reactive oxygen species level during cellular response to hydroxyurea during vegetative growth; increased cellular ROS level during cellular response to hydroxyurea
Parent terms: is a increased cellular reactive oxygen species level during vegetative growth
